rhombomere 5 development
Danio rerio, FishEnrichr library Phenotype GeneRIF

Set type: genes linked to the term through PubMed papers that mention both

Genes (16):
- cdx1a (caudal type homeobox 1a)
- cdx4 (caudal type homeobox 4)
- celf2 (cugbp, Elav-like family member 2)
- cxcl12a (C-X-C motif chemokine ligand 12a)
- cyp26a1 (cytochrome P450 family 26 subfamily A member 1)
- cyp26b1 (cytochrome P450 family 26 subfamily B member 1)
- cyp26c1 (cytochrome P450 family 26 subfamily C member 1)
- egr2b (early growth response 2b)
- fgf3 (fibroblast growth factor 3)
- fgf8a (fibroblast growth factor 8a)
- hnf1ba (HNF1 homeobox Ba)
- mycn (MYCN proto-oncogene, bHLH transcription factor)
- pcdh19 (protocadherin 19)
- ppp1r12a (protein phosphatase 1, regulatory subunit 12A)
- spry4 (sprouty homolog 4 (Drosophila))
- tshz1 (teashirt zinc finger homeobox 1)
